regulation of lung blood pressure
Xenopus laevis, Gene Ontology annotations

The process that modulates the force with which blood travels through the lungs. The process is controlled by a balance of processes that increase pressure and decrease pressure.

Identifier: GO:0014916
Synonyms: regulation of pulmonary blood pressure
Parent terms: is a regulation of blood pressure
Aspect: biological process
Evidence codes: IEA electronic annotation

Genes annotated directly (1):
- bmpr2.S (bone morphogenetic protein receptor type II S homeolog): acts upstream of or within, IEA
